# growth hormone receptor activity

Organism: Rattus norvegicus
Source: Gene Ontology annotations
Aspect: molecular function
Evidence codes: IBA biological aspect of ancestor; IDA direct assay; IEA electronic annotation; ISO sequence orthology; TAS traceable author statement

Combining with a growth hormone and transmitting the signal from one side of the membrane to the other to initiate a change in cell activity.

Genes annotated directly (1):
- Ghr (growth hormone receptor): enables, IDA PMID:11244571; TAS PMID:12162495; IDA PMID:17258692; IDA (part of growth hormone receptor signaling pathway) PMID:8063815; 3 more

Identifier: GO:0004903
Parent terms: is a cytokine receptor activity
